microRNA set: St elevation myocardial infarction
Species: Homo sapiens
Database: miEAA, MNDR precursor

microRNAs (5):
hsa-let-7b hsa-mir-320a hsa-mir-133a-1 hsa-mir-208b hsa-mir-1-1
